Organism: Schizosaccharomyces pombe
Source: PomBase single-locus phenotype annotations

Genes whose perturbation gives this phenotype (1):
- myh1 (DNA adenine glycosylase Myh1): myh1-F444A (amino_acid_mutation, Not assayed or wild type, Enzyme assay data) PMID:11805113

Phenotype: normal 8-oxo-7,8-dihydroguanine DNA N-glycosylase activity
A molecular function phenotype in which the observed rate of 8-oxo-7,8-dihydroguanine DNA N-glycosylase activity is normal (i.e. indistinguishable from wild type).
Identifier: FYPO:0005297
Parent terms: is a normal catalytic activity
